Relations of Homo sapiens GRAP2 in MSigDB transcription factor motif sets, through Pathway Commons

GRAP2 has its expression controlled by CBFA2T2; CBFA2T3; FOXO1; FOXO4; LEF1; MYOG; PAX2; RUNX1.